Benign Prostatic Hyperplasia
Homo sapiens, Harmonizome dataset DisGeNET Gene-Disease Associations

A non-cancerous nodular enlargement of the prostate gland. It is characterized by the presence of epithelial cell nodules, and stromal nodules containing fibrous and smooth muscle elements. It is the most common urologic disorder in men, causing blockage of urine flow.. A disease caused by hyperplastic process of non-transformed prostatic cells.|Increase in constituent cells in the PROSTATE, leading to enlargement of the organ (hypertrophy) and adverse impact on the lower urinary tract function. This can be caused by increased rate of cell proliferation, reduced rate of cell death, or both. (Experimental Factor Ontology, EFO_0000284)

Link: https://www.disgenet.org/browser/0/1/0/C1704272
Set type: disease
Association: gene-disease associations curated from genetic association studies
Measurement: genetic association by data aggregation from genome-wide association and other genetic association studies

Genes (699):
TIMP2, RABGAP1L, SST, PLAU, COX5A, NAT2, NRBP1, SMARCAL1, GATA3, HPGDS, KLK3, BCL11A, BET1L, TBC1D9, TFF3, RERE, PIM2, KHDRBS1, ELAC2, ERBB2, FCGR1A, PPP1R14A, CYP1A1, CAT, ANXA7,
RNF2, CYP17A1, KCNK2, CTAG1A, MAPK1, THBS1, FGF23, CHRM2, KLK2, RECK, CXCR1, OXTR, TDRD1, RFX6, TXNIP, CGB8, FGF9, CIP2A, AKT2, GHRH, AHSA1, BAX, GSTK1, NDRG2, SPATA19,
CIMAP1A, SLC22A3, USF2, S100A9, CPOX, CDH1, SLC2A6, RARRES2, CTAG1B, PIK3CA, OR51E1, CXCL8, LMLN, ADRA2B, CHRM3, PRAC1, IGF1, STAG1, ALOX15, APC, IMP3, GPER1, FUZ, GDNF, SMAD9,
NELL2, CD44, STAT5A, CRK, AZIN2, PCNA, HSPA1A, GOLPH3, FGFR4, SOX9, MRC1, AHR, HHEX, THBS2, ATG9A, CAV2, UGT1A7, CD276, PPARD, NQO1, SETDB1, SPRY2, H4C15, HAAO, MED15,
YY1, ENPP2, HEY1, KIT, CGB3, CCN3, BMP6, CD63, KCNMA1, IL18, MKI67, VCAN, ADRA1D, TERF2, FOXP3, TUG1, CLDN3, RMC1, SATB1, SLC52A2, ARG1, GSTT1, FYN, FOXM1, SLCO6A1,
RANBP3L, IGFBP3, NANOS2, ADIPOQ, KLK15, CDKN1B, FGFR2, POTEF, GGTLC3, CLPTM1L, CRP, SRF, H4C1, ADRA1A, PYCARD, GSTM3, NCOA1, HBS1L, TBPL1, APOB, GABPA, CEP55, FGF2, MET, PGC,
GGT1, NFE2L2, HMMR, PGF, TP73, KITLG, MMP14, DYNLL1, HEY2, KLB, TMBIM6, NOS2, FN1, HSD17B2, PDE5A, ABL2, LPL, INHA, ZFP91, MTHFR, STAT3, CCNB1, GSTP1, LEMD1, EFNA2,
EDNRA, RPS10, IL6R, ERG, PAM, IL6, UHRF2, TXNRD3, IL10RA, VDR, ATF3, MARK2, DRD2, CNR1, RASSF1, GGCT, ENO2, CTCF, TFRC, KLK5, CRAT, ATM, ACE, MRE11, NR1I2,
DNMT1, PSMG1, TLR9, LASP1, ALDH7A1, DKK3, NME1, CYP3A4, ATP12A, BRS3, PLCL1, PGR, ARF6, COMT, GTF2H2, TIMP3, SHBG, INSL3, SMAD4, ELL2, GLI1, CSTA, POSTN, SFRP2, PPARA,
HNF1B, MAGI2, ENPP1, TRPM7, NPEPPS, DCTN4, EDNRB, INSR, IFI44, UGT1A6, MAP4K4, HSD17B1, CCL19, PRL, DKK1, ALKBH3, CTSB, RMDN3, IL22, DPP4, BCL2, DCLK1, BMP2, GPC1, TLR4,
TRPV6, SRC, LTBR, IL17RA, F2RL1, AFAP1, NFIB, HOXD3, MGMT, CASP3, GNRHR, CYP2B6, PIM1, GTF2H1, EPOR, EGR1, PON1, RASSF10, IGFBP5, IL17A, TGM4, IL1RN, KRT15, EGFR, ZNF410,
GUCA2B, AMACR, PLD1, KLK7, CCDC8, FGFR1, ENDOD1, EGF, CFD, DRD1, MLH1, H4C16, EPHB2, ZNF165, TRPV1, JUN, LILRA3, HOXC6, FXYD3, EIF3H, CISH, PTN, ALDH1A1, ALOX12, TMEM45B,
CREBRF, EPHA6, RNF19A, CD81, VCL, IGFBP7, IGF1R, CDO1, HSD17B7, ANO1, CXCL13, NAIP, SLC18A1, ACR, IL17B, PTK2B, TMPRSS2, CXCR5, PLK1, CDC6, UGT1A10, S100A8, PIK3CB, ETS1, ACCS,
CDX2, VAT1, ADAMTS1, IMMT, A2M, KLK4, YAP1, LPAR1, KRT20, ELOVL6, CDKN2A, MSR1, TGIF2LX, SEMA3F, ID1, ANXA2, VWCE, SNAI1, ISYNA1, CCR7, ESR1, H4C6, ADRA1B, H4C12, S100A11,
RCE1, AGTR1, PRG2, CCL3, TNF, MPO, MAS1, AURKB, MAP3K3, CD274, BMP5, POU5F1, SLC7A1, TGFA, LGR6, MIA, PIK3CD, CCND1, TXNRD2, IGFBP2, SIM2, PMS1, CCL5, NTSR1, ACE2,
OSM, TLN1, ACKR3, FLT4, UGT2B15, TP53, CST3, HTRA2, FGL1, DUSP1, BRCA1, P2RX1, H4C3, CYP3A5, TSPAN1, H4C2, PTOV1, VIPR1, FLI1, GRAP2, LPA, IGF2, SMURF2, WIPF1, PTEN,
AP3B1, CXCR6, MSH2, GPR42, MEIS2, KDM4C, IL17RB, HES1, MXI1, MYC, SFRP4, STEAP1, JAK2, SULF1, LEP, MMP9, CYP3A43, RHOA, IL21R, EZH2, MAZ, AIMP2, MARCHF5, HPS1, CYP11A1,
CTNND2, MZB1, POLDIP2, REN, KLF4, ACTB, ANGPTL4, MMP2, PYCR1, MAPK14, UGT1A8, DUSP2, CTNNB1, ODC1, PTK7, SSTR4, PPARG, NGFR, TGFB2, MCAM, AXIN1, CD177, ADIPOR1, CYP1B1, CYP19A1,
PXN, TOP2A, MAP3K5, MIB1, TGFB3, NGF, TMPRSS13, SMAD2, HPN, HIC1, ANGPTL2, PAK1, LPAR2, GATA6, ITGBL1, ADCYAP1R1, HNRNPM, NUP62, H4C5, ROCK1, GH1, PLXNA1, MTOR, CASP9, SERPINF1,
SRD5A2, ADCYAP1, UNC13A, ANKS4B, UGT1A4, SLIT2, MAPK7, FGF10, UGT2B17, S100A2, SOX11, FST, FGF17, GADL1, PMEPA1, LOX, CGB5, CD82, PSAT1, PAX5, SLC25A21, ABCA1, CDC37, GATA5, THRB,
RENBP, TSPO, MSMB, DUT, MTDH, SWAP70, TIMP1, ARL11, FOXF2, ARHGAP24, CD34, ILK, IFNG, CAV1, GDF15, ANGPT2, TRAF6, MAP3K8, PDCD4, CANX, KRAS, HOXA7, AKAP12, PIK3R3, CXCL16,
IFNA13, PTGS2, HMGA1, GIT1, FOXF1, PSCA, ITGA6, SSBP2, H4C13, HIF1A, MMP3, H4C4, IL7, CLU, NOS3, FTL, FGF7, HLA-G, PAGE4, MT-CO2, KIDINS220, RPL10, SLC33A1, SGK1, SRD5A1,
TPM1, PANK2, SYN3, PROM1, ALOX15B, SOD1, GNRH1, LYZ, SQSTM1, TWIST1, S100A6, BACC1, CCL2, PAQR3, MMP7, CRYZ, DLEC1, F2R, PLAG1, VEGFA, ELN, SOX2, CCR5, ESR2, GPRC5A,
BPI, IRX4, IL10RB, H4C11, PTHLH, TGFB1, H4C8, CGA, STEAP2, VIM, RARRES1, SERPINB5, WDR77, SRY, GALNT3, UGT1A1, PIK3CG, VEGFB, CSF2, RARB, IL2, CD28, H4C14, ZBTB7A, GDE1,
RORA, ITGA4, QRFPR, H4C9, CA9, SFRP1, SSTR2, TXN, SULT1E1, ARIH1, IFNA1, FLVCR1, FGD4, SPOP, KLF6, KLK11, FTH1, ZFX, HP, RNASEL, IL21, BAMBI, RIPK1, LAMP2, CCR2,
AKT1, GLI2, SOCS3, GLCE, KDR, AR, TM4SF1, GCLC, FOLH1, HSD17B3, ACSS2, TFF1, IL4, SEPTIN6, CAV3, IDO1, AIM2, OR51E2, GADD45GIP1, ADM, E2F1, SPINT1, GSR, SLC2A9, HSPA1B,
HPSE, CXCL14, CBX4, NFKB1, MFN2, GRP, KAT5, CMA1, PLA2G15, DAXX, TRPS1, FLT1, ACP3, LONP1, PAX2, PRLH, LDHA, HDAC1, IL13, TBX3, CCN1, CALCA, AKR1B10, PRDX3, CDK4,
GSTM1, SPINK1, WDR11, DAPK1, CFI, EDN1, SPP1, PROS1, HLA-A, SFN, IL25, STC1, HAVCR2, MST1, ALOX5, STS, COX8A, FGFR3, ABCB1, SSTR1, NPRL2, IL15, IL10, NDRG3
